Organism: Homo sapiens
Source: Harmonizome dataset HPO Gene-Disease Associations
Set type: phenotype
Association: gene-phenotype associations by mapping disease genes to disease phenotypes
Measurement: association by data aggregation

Genes (38):
AGPS, ARSL, CLCN5, COL2A1, COL9A3, COMP, CYP27B1, CYP2R1, DDR2, DHCR7, DYM, EBP, GGCX, GUSB, KIF22, LBR, MGP, NEU1, NSDHL, PEX1, PEX10, PEX11B, PEX12, PEX13, PEX14,
PEX16, PEX19, PEX2, PEX26, PEX3, PEX5, PEX6, PEX7, PRKAR1A, PTH1R, SLC34A3, THRB, VDR

Set: abnormal epiphyseal ossification
An abnormality of the formation and mineralization of an epiphysis. (Human Phenotype Ontology, HP_0010656)
Link: http://compbio.charite.de/hpoweb/showterm?id=HP:0010656
